Organism: Homo sapiens
Source: Probes & Drugs

Targets (4):
- ALDH1A1 (aldehyde dehydrogenase 1 family member A1): biochemical pActivity 5.35
- HSD17B10 (hydroxysteroid 17-beta dehydrogenase 10): biochemical pActivity 5.25
- KDM4E (lysine demethylase 4E): biochemical pActivity 5.35
- HPGD (15-hydroxyprostaglandin dehydrogenase): biochemical pActivity 5.05

Compound: PD229306
